# nuclear pore cytoplasmic filaments

Organism: Sus scrofa
Source: Gene Ontology annotations
Aspect: cellular component
Evidence codes: IBA biological aspect of ancestor; IEA electronic annotation

Filamentous extensions on cytoplasmic face of the nuclear pore complex (NPC). In S. cerevisiae, Nup159p, Nup82p, and Nup42p contribute to the cytoplasmic filaments. In vertebrates, Nup358 is a major component.

Genes annotated directly (3):
- GLE1 (GLE1 RNA export mediator): part of, IBA
- RGPD4 (RANBP2 like and GRIP domain containing 4): part of, IEA
- NUP98 (nucleoporin 98 and 96 precursor): part of, IBA

Identifier: GO:0044614
Synonyms: cytoplasmic fibers of the NPC; cytoplasmic fibers of the nuclear pore complex
Parent terms: is a nuclear protein-containing complex; part of nuclear pore
